myosin I complex
Saccharomyces cerevisiae S288C, Gene Ontology annotations

A myosin complex containing a class I myosin heavy chain and associated light chains; myosin I heavy chains are single-headed, possess tails of various lengths, and do not self-associate into bipolar filaments; myosin I complexes are involved in diverse processes related to membrane traffic and cell movement.

Identifier: GO:0045160
Parent terms: is a unconventional myosin complex
Aspect: cellular component
Evidence codes: IPI physical interaction

Genes annotated directly (2):
- CMD1 (calmodulin): part of, IPI PMID:16824951
- MYO5 (myosin 5): part of, IPI PMID:16824951
